mitotic chromosome movement towards spindle pole (GO:0007079)
Caenorhabditis elegans, WormEnrichr library Coexpression Predicted GO Biological Process 2018

Set type: genes predicted for the term from their co-expression with genes already linked to it

Genes (65):
acin-1 ani-1 aspm-1 bmk-1 brc-1 bub-3 capg-1 cdl-1 ced-9 chk-1 crn-1 ctf-4 ctr-9 cyk-4 dna-2 dscc-1 dsh-2 efl-1 emb-5 fcd-2 hcp-1 hcp-2 hcp-4 hcp-6 hel-1
him-1 icp-1 isw-1 kle-2 let-418 lex-1 lin-35 lin-53 lin-54 lin-65 mat-3 mcm-10 mcm-7 mes-4 pbrm-1 phf-10 pig-1 plk-1 pola-1 pole-1 pri-1 rfc-3 rha-1 sas-6 scc-1
scc-3 skp-1 smc-4 smgl-2 spd-1 swsn-2.2 T19H12.2 thoc-2 tim-1 tipn-1 top-1 top-2 ubr-5 ung-1 zen-4
